Organism: Homo sapiens
Source: GenCC gene-disease validity submissions

Genes (1):
- RBBP8 (RB binding protein 8, endonuclease): strong (autosomal recessive, Labcorp Genetics (formerly Invitae)) PMID:15831459 PMID:21998596; supportive (autosomal recessive, Orphanet); definitive (autosomal recessive, G2P) PMID:21998596 PMID:26333564; strong (autosomal recessive, PanelApp Australia) PMID:21998596 PMID:34270086

Disease: Jawad syndrome
Identifier: MONDO:0009622
